Organism: Rattus norvegicus
Source: Rat Genome Database disease ontology annotations
Evidence codes: ISO sequence orthology

Genes annotated directly (1):
- Erbb2 (erb-b2 receptor tyrosine kinase 2): ISO PMID:16932067

Disease: mammary Paget's disease
A breast adenocarcinoma that has material basis in epidermal Paget cells, which are malignant glandular epithelial cells with abundant and clear cytoplasm, usually containing mucin, and pleomorphic and hyperchromatic nucleus.
Identifier: DOID:3443
Synonyms: mammary Paget disease; Paget's disease; Paget's Disease of Breast; Paget's Disease of the Breast; Paget's disease of the nipple; Paget's disease of the nipple and areola
Parent terms: is a ductal carcinoma in situ; is a breast adenocarcinoma; is a breast carcinoma in situ
